Organism: Arabidopsis thaliana
Source: Gene Ontology annotations
Aspect: cellular component
Further genes annotated only to more specific terms: 1613
Evidence codes: IEA electronic annotation

Genes annotated directly: located in, IEA (4):
AT1G47830, VAMP714, VCL1, VPS45

GO term: bounding membrane of organelle
The lipid bilayer that forms the outer-most layer of an organelle.
Identifier: GO:0098588
Parent terms: is a organelle membrane
Child terms with annotated genes: Golgi membrane (493); vacuolar membrane (314); endosome membrane (174); transport vesicle membrane (52); Golgi-associated vesicle membrane (35); coated vesicle membrane (80); endocytic vesicle membrane (4); rough endoplasmic reticulum membrane (14); microbody membrane (43); organelle outer membrane (585); aleurone grain membrane (4); cis-Golgi network membrane (3); endoplasmic reticulum-Golgi intermediate compartment membrane (2)
